Compound: Ibotenic acid
Species: Homo sapiens
Database: DSigDB
Evidence: PubChem bioassay activity

Targets (1):
- SELE (selectin E)
